KCNAB1
Homo sapiens, miEAA, miRTarBase mature

microRNAs (8):
hsa-miR-3606-3p hsa-miR-144-5p hsa-miR-513c-3p hsa-miR-526b-5p hsa-miR-3613-3p hsa-miR-4282 hsa-miR-578 hsa-miR-513a-3p
